Structure: whole organism (part 23 of 26)
Species: Danio rerio
Database: Alliance of Genome Resources curated wild-type expression
Description: Anatomical structure that is an individual member of Danio rerio.
Identifier: ZFA:0001094
Synonyms: multi-cellular organism
Parent terms: is a anatomical structure
Child terms with annotated genes: male organism (1486); female organism (1711); compound organ (8916); embryonic structure (3546); organism subdivision (6641); anatomical system (9646); portion of organism substance (351); cell (3033)
Aspect: zebrafish anatomy
Further genes annotated only to more specific terms: 4514

Genes expressed here, continued:
- ppp1r21: (Cleavage:64-cell, RNA in situ); (Blastula:30%-epiboly, RNA in situ); 32 more
- fig4a: (Pharyngula:Prim-5, RT-PCR) PMID:33909505; (Zygote:1-cell, RT-PCR) PMID:33909505; 4 more
- irgq3: (Pharyngula:Prim-5, RT-PCR) PMID:19779068
- mrpl38: (Pharyngula:High-pec, RNA in situ); (Blastula:128-cell, RNA in situ); 34 more
- ryr2b: (Adult, RT-PCR) PMID:22168922; (Pharyngula:Prim-5, RT-PCR) PMID:22168922; 3 more
- adipor2: (Larval:Protruding-mouth, RT-PCR) PMID:18489000; (Larval:Day 4, RT-PCR) PMID:18489000; 13 more
- txnl4a: (Larval:Days 7-13, RT-PCR) PMID:30718751
- ftr86: (Hatching:Long-pec, RT-PCR) PMID:30618614
- fancf: (Cleavage:8-cell, RNA in situ) PMID:19101574; (Hatching:Long-pec, RT-PCR) PMID:19101574; 44 more
- adgrg11: (Gastrula:Bud, RT-PCR) PMID:25715737; (Larval:Days 21-29, RT-PCR) PMID:25715737; 23 more
- cbr4: (Blastula:Oblong, RNA in situ); (Blastula:256-cell, RNA in situ); 32 more
- gria4a: (Pharyngula:Prim-25, RT-PCR) PMID:16887104; (Pharyngula:Prim-15, RT-PCR) PMID:16887104; 34 more
- chia.4: (Segmentation:26+ somites, RT-PCR) PMID:25139857
- ndufa9a: (Adult, RT-PCR) PMID:15994372
- il1rapl2 (interleukin 1 receptor accessory protein like 2): (Hatching:Long-pec, RT-PCR) PMID:18657618; (Larval:Day 5, RT-PCR) PMID:18657618; 7 more
- capn3a: (Larval:Protruding-mouth, RT-PCR) PMID:23357851; (Larval:Day 5, RT-PCR) PMID:26972049
- ldlra: (Larval:Day 4, RT-PCR) PMID:29187523; (Larval:Days 7-13, RT-PCR) PMID:25201834; 9 more
- wu:fu71h07: (Gastrula:90%-epiboly, RNA in situ); (Segmentation:5-9 somites, RNA in situ); 32 more
- zp2.6: (Gastrula:Shield, RNA in situ); (Gastrula:90%-epiboly, RNA in situ); 4 more
- kcnk10b: (Juvenile:Days 30-44, RT-PCR) PMID:29074372; (Juvenile:Days 45-89, RT-PCR) PMID:29074372; 1 more
- mir34b: (Hatching:Long-pec, RT-PCR) PMID:25189322
- kif3a: (Blastula:Sphere, RT-PCR) PMID:27470972; (Hatching:Long-pec, RT-PCR) PMID:27470972; 7 more
- ppfibp2b: (Cleavage:8-cell, RNA in situ); (Blastula:128-cell, RNA in situ); 32 more
- slit3: (Hatching:Long-pec, RT-PCR) PMID:21385766; (Hatching:Long-pec, RT-PCR) PMID:31711643; 1 more
- sb:cb677: (Pharyngula:Prim-15, RNA in situ); (Pharyngula:Prim-25, RNA in situ)
- ccdc162: (Segmentation:26+ somites, RT-PCR) PMID:25139857
- calcrlb: (Blastula:Oblong, RT-PCR) PMID:21542008; (Segmentation:14-19 somites, RT-PCR) PMID:21542008; 24 more
- irbpl: (Larval:Day 4, RT-PCR) PMID:17200656
- zgc:174917: (Larval:Day 5, RT-PCR) PMID:39409826
- gng12a (G protein subunit gamma 12a): (Hatching:Pec-fin, RNA in situ); (Segmentation:14-19 somites, RNA in situ); 38 more
- ugt2a5 (UDP glucuronosyltransferase 2 family, polypeptide A5): (Adult, RT-PCR) PMID:24728488
- ela3l: (Adult, northern) PMID:16490192; (Juvenile:Days 30-44, northern) PMID:16490192; 7 more
- dennd3b: (Larval:Day 5, RT-PCR) PMID:28274275; (Pharyngula:Prim-5, RT-PCR) PMID:28274275; 4 more
- plod1a: (Hatching:Long-pec, western) PMID:25326392; (Hatching:Long-pec, RT-PCR) PMID:25326392
- sb:eu1020: (Blastula:128-cell, RNA in situ); (Gastrula:90%-epiboly, RNA in situ); 32 more
- med12: (Larval:Days 14-20, RNA in situ) PMID:16712834; (Blastula:Sphere, RNA in situ) PMID:16712834; 46 more
- polr3e (polymerase (RNA) III (DNA directed) polypeptide E): (Blastula:Dome, RNA in situ); (Cleavage:32-cell, RNA in situ); 32 more
- pou3f3b: (Hatching:Long-pec, northern) PMID:9016656; (Pharyngula:High-pec, northern) PMID:9016656; 28 more
- nfasca: (Juvenile:Days 30-44, RNA-seq) PMID:40649845
- ugt5c3: (Larval:Protruding-mouth, RT-PCR) PMID:24667232; (Larval:Day 5, RT-PCR) PMID:24667232; 5 more
- fign (fidgetin): (Segmentation:5-9 somites, RNA in situ) PMID:33069857; (Gastrula:Shield, RNA in situ) PMID:33069857; 2 more
- eef1a1a: (Larval:Protruding-mouth, RT-PCR) PMID:31950975; (Hatching:Long-pec, RT-PCR) PMID:31950975; 1 more
- txnl1: (Larval:Days 7-13, RT-PCR) PMID:30718751
- chchd1 (coiled-coil-helix-coiled-coil-helix domain containing 1): (Pharyngula:High-pec, RNA in situ); (Hatching:Pec-fin, RNA in situ); 32 more
- postna: (Larval:Days 7-13, RT-PCR) PMID:38477756
- psme1: (Cleavage:4-cell, RNA in situ); (Zygote:1-cell, RNA in situ); 35 more
- nabp1a: (Segmentation:26+ somites, RNA in situ); (Segmentation:5-9 somites, RNA in situ); 32 more
- mir9-5: (Pharyngula:Prim-5, expression assay) PMID:26673698; (Pharyngula:Prim-15, expression assay) PMID:26673698
- gemin6: (Juvenile:Days 30-44, RT-PCR) PMID:32218991; (Larval:Day 5, RT-PCR) PMID:32218991; 3 more
- cpeb1b: (Blastula:512-cell, RT-PCR) PMID:17703193; (Gastrula:Shield, RT-PCR) PMID:17703193
- rorab: (Segmentation:20-25 somites, RT-PCR) PMID:37227126
- dnaja3b: (Larval:Day 6, RT-PCR) PMID:39956313
- tnfrsfa: (Blastula:1k-cell, RT-PCR) PMID:16888647; (Gastrula:90%-epiboly, RT-PCR) PMID:16888647; 22 more
- akr1a1a (aldo-keto reductase family 1, member A1a (aldehyde reductase)): (Larval:Day 4, RT-PCR) PMID:34278746; (Larval:Day 5, RT-PCR) PMID:34278746; 3 more
- rxraa: (Pharyngula:Prim-15, RT-PCR) PMID:30448381; (Hatching:Long-pec, RT-PCR) PMID:32064346; 12 more
- znfl1: (Gastrula:50%-epiboly, RNA in situ) PMID:28623229; (Gastrula:75%-epiboly, RNA in situ) PMID:28623229; 1 more
- helt: (Gastrula:50%-epiboly, RNA in situ); (Segmentation:5-9 somites, RNA in situ); 32 more
- pxdn: (Pharyngula:Prim-5, RT-PCR) PMID:24344311
- ctcf (CCCTC-binding factor (zinc finger protein)): (Segmentation:5-9 somites, RNA in situ); (Gastrula:50%-epiboly, RNA in situ); 57 more
- myo1hb: (Blastula:Sphere, RNA in situ) PMID:29986156; (Zygote:1-cell, RNA in situ) PMID:29986156
- kmt5b: (Segmentation:14-19 somites, RNA in situ); (Hatching:Long-pec, RNA in situ); 45 more
- lin28b: (Blastula:Sphere, RT-PCR) PMID:24516585; (Blastula:Dome, RT-PCR) PMID:24516585; 24 more
- tgfb2: (Larval:Day 4, RT-PCR) PMID:31386694; (Larval:Days 14-20, RT-PCR) PMID:31182918; 1 more
- ckmt2b: (Larval:Protruding-mouth, mass spec) PMID:18212345; (Larval:Day 4, mass spec) PMID:18212345
- ndrg1a: (Pharyngula:Prim-5, RT-PCR) PMID:34665878; (Pharyngula:Prim-5, RT-PCR) PMID:23554972; 13 more
- notch2: (Pharyngula:Prim-5, RT-PCR) PMID:26963759; (Pharyngula:Prim-15, RNA-seq) PMID:33230303; 9 more
- tbc1d5: (Gastrula:90%-epiboly, RNA in situ); (Segmentation:10-13 somites, RNA in situ); 12 more
- hoxa9a: (Pharyngula:Prim-5, RT-PCR) PMID:23554940; (Segmentation:1-4 somites, RNA in situ) PMID:15708563; 2 more
- slc26a4: (Juvenile:Days 30-44, RT-PCR) PMID:19801433; (Adult, RT-PCR) PMID:19801433; 14 more
- mt-tc: (Pharyngula:Prim-5, expression assay) PMID:29486245
- ptp4a2b: (Gastrula:Shield, RNA-seq) PMID:34931244; (Gastrula:Bud, RNA-seq) PMID:34931244; 3 more
- tdo2b: (Larval:Day 5, RNA-seq) PMID:40649845
- adgrf3a: (Blastula:Dome, RT-PCR) PMID:25715737; (Blastula:30%-epiboly, RT-PCR) PMID:25715737; 29 more
- hoxd9a: (Pharyngula:Prim-5, RNA in situ) PMID:22619390; (Pharyngula:Prim-15, RNA in situ) PMID:22619390; 1 more
- rad51d: (Segmentation:10-13 somites, RNA in situ); (Blastula:Sphere, RNA in situ); 32 more
- smad3b: (Segmentation:14-19 somites, RNA in situ) PMID:21159776; (Blastula:Sphere, RNA in situ) PMID:12112463; 3 more
- braf: (Blastula:1k-cell, RNA in situ); (Gastrula:90%-epiboly, RNA in situ); 32 more
- pygmb: (Larval:Protruding-mouth, RT-PCR) PMID:31747538; (Hatching:Long-pec, RT-PCR) PMID:31747538; 2 more
- fabp6: (Hatching:Long-pec, RT-PCR) PMID:41783558; (Larval:Protruding-mouth, RT-PCR) PMID:41783558; 7 more
- amer1: (Segmentation:10-13 somites, RNA in situ) PMID:17510365; (Pharyngula:Prim-5, RT-PCR) PMID:38255806; 32 more
- snapc4: (Cleavage:64-cell, RT-PCR) PMID:22496837; (Blastula:1k-cell, RT-PCR) PMID:22496837; 37 more
- gpr17: (Pharyngula:Prim-15, RT-PCR) PMID:36126653; (Larval:Day 6, RT-PCR) PMID:36126653; 9 more
- nefla: (Pharyngula:Prim-25, RT-PCR) PMID:30569449; (Gastrula:75%-epiboly, RT-PCR) PMID:30569449; 37 more
- ptpn9b (protein tyrosine phosphatase non-receptor type 9b): (Zygote:1-cell, RNA in situ) PMID:24727614; (Segmentation:10-13 somites, RNA in situ) PMID:24727614; 1 more
- hdip1: (Blastula:512-cell, RNA in situ); (Cleavage:8-cell, RNA in situ); 32 more
- il7r: (Larval:Day 4, RT-PCR) PMID:29353058; (Pharyngula:Prim-5, RT-PCR) PMID:17640376; 3 more
- myh9a: (Gastrula:50%-epiboly, RT-PCR) PMID:25446029; (Gastrula:Germ-ring, RT-PCR) PMID:25446029; 30 more
- ext2: (Segmentation:10-13 somites, RNA in situ) PMID:15603738; (Cleavage:4-cell, RNA in situ) PMID:15603738
- st8sia4: (Pharyngula:Prim-25, RT-PCR) PMID:18811928; (Pharyngula:Prim-25, RT-PCR) PMID:18704683; 4 more
- cxcl11.3 (C-X-C motif chemokine ligand 11, tandem duplicate 3): (Segmentation:26+ somites, RT-PCR) PMID:18778789; (Hatching:Long-pec, RT-PCR) PMID:18778789; 32 more
- mfsd2aa: (Pharyngula:Prim-15, RNA in situ); (Pharyngula:High-pec, RNA in situ); 2 more
- c3a.6: (Larval:Days 7-13, RT-PCR) PMID:24926798; (Larval:Days 21-29, RT-PCR) PMID:24926798; 14 more
- atxn7l2a: (Hatching:Long-pec, RT-PCR) PMID:23226359; (Hatching:Pec-fin, RT-PCR) PMID:23226359; 5 more
- loxl1 (lysyl oxidase like 1): (Segmentation:20-25 somites, RT-PCR) PMID:17543297
- mthfr: (Pharyngula:High-pec, RT-PCR) PMID:22480165; (Blastula:30%-epiboly, RT-PCR) PMID:22480165; 44 more
- mir18a: (Pharyngula:Prim-15, RNA in situ) PMID:19416898
- gspt1l: (Zygote:1-cell, RNA in situ) PMID:28285134; (Gastrula:Bud, RNA in situ) PMID:28285134
- dzip1: (Gastrula:90%-epiboly, RNA in situ); (Cleavage:2-cell, RNA in situ); 33 more
- spa17: (Segmentation:26+ somites, RT-PCR) PMID:25139857
- shank2b: (Larval:Day 5, RT-PCR) PMID:36768529; (Larval:Protruding-mouth, RT-PCR) PMID:36768529; 5 more
- agrp: (Larval:Protruding-mouth, RT-PCR) PMID:22245570; (Larval:Protruding-mouth, RT-PCR) PMID:14709799; 12 more
- adgrg10: (Pharyngula:Prim-15, RT-PCR) PMID:25715737; (Segmentation:20-25 somites, RT-PCR) PMID:25715737; 18 more
- gbx2: (Segmentation:10-13 somites, RT-PCR) PMID:24802872; (Segmentation:10-13 somites, RT-PCR) PMID:36341978; 3 more
- atxn7l3a: (Pharyngula:Prim-15, RT-PCR) PMID:23226359; (Hatching:Pec-fin, RT-PCR) PMID:23226359; 5 more
- msantd2: (Blastula:Sphere, RT-PCR) PMID:35980103; (Pharyngula:Prim-5, RT-PCR) PMID:35980103; 19 more
- golga3: (Larval:Day 5, RT-PCR) PMID:28546340
- chst6: (Cleavage:32-cell, RNA in situ); (Segmentation:5-9 somites, RNA in situ); 32 more
- col14a1a: (Segmentation:20-25 somites, RT-PCR) PMID:23325806; (Hatching:Long-pec, western) PMID:23325806; 19 more
- unc13a: (Larval:Protruding-mouth, RT-PCR) PMID:29344929
- pcdh1b: (Pharyngula:Prim-25, RT-PCR) PMID:22001682; (Pharyngula:Prim-5, RT-PCR) PMID:22001682; 19 more
- scfd1: (Larval:Day 5, RT-PCR) PMID:37718532; (Larval:Protruding-mouth, RT-PCR) PMID:37887855; 1 more
- gngt2a: (Blastula:Dome, RT-PCR) PMID:17703193; (Gastrula:Shield, RT-PCR) PMID:19786091; 3 more
- hoxc12b: (Pharyngula:Prim-25, RT-PCR) PMID:17851529
- commd5: (Gastrula:Germ-ring, RNA in situ); (Blastula:256-cell, RNA in situ); 32 more
- serpine2: (Pharyngula:Prim-25, RT-PCR) PMID:33168193
- pms1: (Zygote:1-cell, RNA in situ); (Cleavage:8-cell, RNA in situ); 32 more
- adra2c: (Larval:Day 5, RT-PCR) PMID:32209227
- otub1a: (Blastula:Oblong, RNA in situ); (Cleavage:2-cell, RNA in situ); 32 more
- nfe2l2b: (Blastula:Dome, RT-PCR) PMID:24298298; (Blastula:Dome, RT-PCR) PMID:22174413; 71 more
- senp2: (Gastrula:Bud, RNA in situ); (Blastula:256-cell, RNA in situ); 32 more
- ugt5g1: (Adult, RT-PCR) PMID:24728488
- rrm2: (Segmentation:5-9 somites, RT-PCR) PMID:21887375; (Larval:Day 4, RT-PCR) PMID:21887375; 7 more
- raptor: (Pharyngula:High-pec, RT-PCR) PMID:17222402; (Pharyngula:Prim-25, RT-PCR) PMID:17222402; 3 more
- sucla2: (Larval:Days 7-13, western) PMID:33230181; (Larval:Days 7-13, RT-PCR) PMID:33230181
- tesmin: (Zygote:1-cell, RNA in situ); (Cleavage:64-cell, RNA in situ); 38 more
- nr2f2: (Pharyngula:Prim-25, RT-PCR) PMID:31114004; (Pharyngula:Prim-5, RT-PCR) PMID:31114004
- bnip1b: (Larval:Day 5, RT-PCR) PMID:37718532; (Gastrula:Bud, RNA in situ) PMID:23725763; 2 more
- kif14: (Zygote:1-cell, RNA in situ); (Blastula:30%-epiboly, RNA in situ); 32 more
- znf687b: (Gastrula:Bud, RT-PCR) PMID:26849110; (Blastula:256-cell, RT-PCR) PMID:26849110; 38 more
- mier3a: (Gastrula:Shield, RNA in situ); (Pharyngula:High-pec, RNA in situ); 32 more
- col28a2b: (Larval:Day 4, RT-PCR) PMID:26235539; (Segmentation:5-9 somites, RT-PCR) PMID:26235539; 24 more
- copb2: (Pharyngula:Prim-5, RT-PCR) PMID:25294025
- dagla: (Segmentation:5-9 somites, RT-PCR) PMID:27623930; (Larval:Day 4, RT-PCR) PMID:27623930; 11 more
- cst14b.2: (Segmentation:5-9 somites, RNA in situ) PMID:31477754
- esr2b: (Cleavage:8-cell, RNA in situ); (Segmentation:5-9 somites, RNA in situ); 38 more
- ugt1a2: (Adult, RT-PCR) PMID:24728488
- acvr2aa: (Blastula:1k-cell, RT-PCR) PMID:15977175; (Blastula:1k-cell, RT-PCR) PMID:36149406; 70 more
- ace: (Larval:Protruding-mouth, RT-PCR) PMID:38891786; (Pharyngula:Prim-5, RT-PCR) PMID:38891786; 5 more
- flot1a: (Blastula:256-cell, RT-PCR) PMID:15690489; (Gastrula:90%-epiboly, RT-PCR) PMID:15690489; 22 more
- sb:eu920: (Cleavage:2-cell, RNA in situ); (Blastula:30%-epiboly, RNA in situ); 32 more
- dhdh.1: (Segmentation:10-13 somites, RNA in situ); (Segmentation:1-4 somites, RNA in situ); 8 more
- gdpd3a: (Segmentation:5-9 somites, RT-PCR) PMID:22566537; (Blastula:30%-epiboly, RT-PCR) PMID:22566537; 23 more
- slc12a2: (Larval:Day 6, RT-PCR) PMID:18272680; (Pharyngula:Prim-5, RT-PCR) PMID:18272680; 7 more
- gmds: (Gastrula:Shield, RT-PCR) PMID:21425872; (Cleavage:16-cell, RT-PCR) PMID:21425872; 6 more
- cxcl19: (Adult, RT-PCR) PMID:18482437; (Larval:Protruding-mouth, RT-PCR) PMID:18482437; 14 more
- gja5a: (Larval:Day 4, RT-PCR) PMID:14704230; (Larval:Day 4, RT-PCR) PMID:20466054; 36 more
- dnmt3bb.1: (Segmentation:20-25 somites, RT-PCR) PMID:22450363; (Pharyngula:Prim-5, RT-PCR) PMID:22450363; 6 more
- slc25a55a: (Cleavage:64-cell, RT-PCR) PMID:18535746; (Blastula:128-cell, RT-PCR) PMID:18535746; 6 more
- mars1 (methionyl-tRNA synthetase 1): (Larval:Protruding-mouth, RT-PCR) PMID:34172899; (Larval:Day 4, RT-PCR) PMID:34172899
- psmd6: (Larval:Protruding-mouth, western) PMID:20724448; (Segmentation:20-25 somites, RNA in situ) PMID:20724448; 6 more
- ctbp2a: (Pharyngula:Prim-25, RT-PCR) PMID:15673675; (Hatching:Pec-fin, RT-PCR) PMID:15673675; 14 more
- nme2b.1: (Blastula:Sphere, RT-PCR) PMID:21394481; (Zygote:1-cell, RT-PCR) PMID:21394481; 3 more
- m6pr: (Segmentation:20-25 somites, RNA in situ); (Cleavage:16-cell, RNA in situ); 32 more
- tgm2b: (Pharyngula:Prim-25, RNA in situ); (Adult, RT-PCR) PMID:21809079; 8 more
- scml4: (Segmentation:10-13 somites, RNA in situ); (Pharyngula:Prim-5, RNA in situ); 32 more
- als2b: (Pharyngula:Prim-25, western) PMID:18558633; (Pharyngula:High-pec, western) PMID:18558633; 4 more
- timm17b: (Segmentation:1-4 somites, RNA in situ) PMID:31094706; (Segmentation:5-9 somites, RNA in situ) PMID:31094706
- or30bt1: (Larval:Protruding-mouth, RT-PCR) PMID:26892307
- cdnf: (Gastrula:Shield, RT-PCR) PMID:32631936; (Hatching:Long-pec, RT-PCR) PMID:32631936; 6 more
- bmp7b: (Cleavage:2-cell, RT-PCR) PMID:18602348; (Cleavage:4-cell, RT-PCR) PMID:18602348; 1 more
- maoa: (Cleavage:32-cell, RNA in situ); (Cleavage:8-cell, RNA in situ); 35 more
- pcdh18a: (Segmentation:5-9 somites, RT-PCR) PMID:18468594; (Segmentation:1-4 somites, RT-PCR) PMID:20463883; 16 more
- plvapb: (Larval:Protruding-mouth, RT-PCR) PMID:28429770
- gckr: (Larval:Protruding-mouth, RT-PCR) PMID:26963759; (Larval:Day 5, RT-PCR) PMID:26963759
- ldhba: (Larval:Day 4, mass spec) PMID:18212345; (Larval:Protruding-mouth, mass spec) PMID:18212345; 1 more
- acvr2bb: (Blastula:Sphere, RT-PCR) PMID:36149406; (Cleavage:16-cell, RT-PCR) PMID:36149406; 36 more
- gdf6a: (Pharyngula:Prim-5, RNA in situ) PMID:31868592; (Pharyngula:Prim-5, RNA in situ) PMID:16524703; 1 more
- unga: (Zygote:1-cell, western) PMID:24739389; (Segmentation:5-9 somites, RNA in situ) PMID:24739389; 17 more
- spon2b (spondin 2b, extracellular matrix protein): (Pharyngula:Prim-5, northern) PMID:9441663
- rpl19: (Cleavage:4-cell, RNA in situ); (Segmentation:5-9 somites, RNA in situ); 32 more
- thy1: (Blastula:Sphere, RT-PCR) PMID:17490614; (Blastula:Dome, RT-PCR) PMID:17703193; 1 more
- wnt3a: (Segmentation:14-19 somites, RT-PCR) PMID:29289755; (Gastrula:Bud, RNA in situ) PMID:21666599; 10 more
- sgo1: (Hatching:Long-pec, RT-PCR) PMID:35275424; (Segmentation:14-19 somites, RT-PCR) PMID:35275424; 4 more
- rps6ka5: (Larval:Days 7-13, RT-PCR) PMID:28888969
- mettl5: (Gastrula:90%-epiboly, RT-PCR) PMID:31564433; (Cleavage:8-cell, RT-PCR) PMID:31564433; 33 more
- ryr1b: (Larval:Protruding-mouth, RT-PCR) PMID:17596281; (Larval:Protruding-mouth, RT-PCR) PMID:22168922; 7 more
- slc2a3b: (Segmentation:20-25 somites, RT-PCR) PMID:31507372; (Segmentation:14-19 somites, RT-PCR) PMID:31507372; 4 more
- lrch2: (Cleavage:16-cell, RNA in situ); (Hatching:Pec-fin, RNA in situ); 32 more
- hbbe3: (Hatching:Long-pec, RT-PCR) PMID:22537494; (Hatching:Long-pec, RT-PCR) PMID:34588613; 45 more
- selplg: (Gastrula:90%-epiboly, RNA in situ) PMID:21755364; (Hatching:Long-pec, RT-PCR) PMID:21755364; 5 more
- cd276: (Pharyngula:Prim-15, RNA in situ); (Pharyngula:Prim-25, RNA in situ)
- neurog1: (Larval:Day 5, RT-PCR) PMID:28623607; (Pharyngula:Prim-5, RT-PCR) PMID:22082871; 23 more
- adamts6: (Pharyngula:Prim-15, RT-PCR) PMID:25879701; (Blastula:30%-epiboly, RT-PCR) PMID:25879701; 37 more
- mecom: (Blastula:Sphere, RNA in situ) PMID:18231586; (Cleavage:32-cell, RNA in situ) PMID:18231586; 11 more
- gpx3: (Segmentation:5-9 somites, RT-PCR) PMID:32494702; (Larval:Day 5, RT-PCR) PMID:34111665; 1 more
- tbc1d23: (Blastula:1k-cell, RT-PCR) PMID:28823706; (Blastula:256-cell, RT-PCR) PMID:28823706; 33 more
- cdk1: (Pharyngula:Prim-5, western) PMID:33832859; (Pharyngula:Prim-5, RNA in situ) PMID:33832859; 7 more
- taldo1 (transaldolase 1): (Adult, RT-PCR) PMID:16882884; (Larval:Day 5, RT-PCR) PMID:41533692
- mcm6l: (Segmentation:5-9 somites, RNA in situ); (Segmentation:26+ somites, RNA in situ); 70 more
- kcnj11: (Larval:Day 5, RT-PCR) PMID:26963759; (Larval:Protruding-mouth, RT-PCR) PMID:26963759; 1 more
- si:dkey-151m15.8: (Cleavage:2-cell, RT-PCR) PMID:30011017
- zgc:163030: (Blastula:1k-cell, RNA in situ); (Cleavage:2-cell, RNA in situ); 32 more
- chs4: (Adult, RT-PCR) PMID:25772447
- gnal: (Hatching:Long-pec, RT-PCR) PMID:35226401
- wu:fd47e11: (Adult, RT-PCR) PMID:21575170
- s100p: (Segmentation:5-9 somites, RNA in situ) PMID:33728688; (Pharyngula:Prim-5, RNA in situ) PMID:33728688
- vma12: (Segmentation:14-19 somites, RNA in situ); (Blastula:Oblong, RNA in situ); 32 more
- cmtm6: (Hatching:Long-pec, RNA in situ); (Pharyngula:High-pec, RNA in situ)
- dgat1a: (Blastula:1k-cell, RNA in situ); (Cleavage:2-cell, RNA in situ); 33 more
- c1ql3b: (Larval:Day 4, RT-PCR) PMID:19275900; (Adult, RT-PCR) PMID:19275900
- paf1 (PAF1 homolog, Paf1/RNA polymerase II complex component): (Pharyngula:Prim-25, western) PMID:31784460; (Pharyngula:Prim-5, western) PMID:21338598
- trim63a: (Segmentation:20-25 somites, RT-PCR) PMID:31669374; (Zygote:1-cell, RT-PCR) PMID:31669374; 13 more
- il11a: (Adult, RT-PCR) PMID:30126845; (Larval:Day 4, RT-PCR) PMID:36232766; 5 more
- ada2b: (Adult, RT-PCR) PMID:26769247; (Larval:Protruding-mouth, RT-PCR) PMID:24552284; 1 more
- ahsgb: (Adult, RT-PCR) PMID:16631158; (Larval:Days 7-13, RT-PCR) PMID:21857967
- uts2r4: (Pharyngula:Prim-5, RT-PCR) PMID:34655691
- dnmt3ba: (Segmentation:20-25 somites, RT-PCR) PMID:22450363; (Segmentation:20-25 somites, RT-PCR) PMID:15937923; 39 more
- si:dkey-11f4.16: (Blastula:Oblong, RNA in situ); (Segmentation:14-19 somites, RNA in situ); 32 more
- gtf2a1: (Blastula:128-cell, RT-PCR) PMID:17490614; (Blastula:Sphere, RT-PCR) PMID:17490614
- gja10b: (Segmentation:26+ somites, RT-PCR) PMID:14583621; (Gastrula:Germ-ring, RNA in situ); 54 more
- rarab: (Segmentation:14-19 somites, RT-PCR) PMID:17195188; (Gastrula:Germ-ring, RNA in situ); 13 more
- stmn4: (Cleavage:8-cell, RNA in situ) PMID:21061380; (Cleavage:2-cell, RNA in situ) PMID:21061380; 2 more
- tmtc2a: (Hatching:Long-pec, RT-PCR) PMID:39768162
- ankra2: (Segmentation:5-9 somites, RNA in situ); (Segmentation:10-13 somites, RNA in situ); 7 more
- trrap: (Pharyngula:Prim-25, RNA in situ); (Gastrula:Shield, RNA in situ); 44 more
- uba1: (Gastrula:Bud, RNA in situ); (Hatching:Pec-fin, RNA in situ); 33 more
- tbc1d20: (Blastula:30%-epiboly, RNA in situ); (Gastrula:Bud, RNA in situ); 32 more
- cyp17a2: (Adult, RT-PCR) PMID:31669651
- nphs1: (Larval:Protruding-mouth, RT-PCR) PMID:16102746; (Larval:Day 5, RT-PCR) PMID:25408545; 3 more
- bhlhe40: (Blastula:Sphere, RT-PCR) PMID:19578937; (Segmentation:5-9 somites, RNA in situ) PMID:16678499; 9 more
- slc2a16: (Larval:Protruding-mouth, RT-PCR) PMID:20952382
- saga: (Larval:Protruding-mouth, RT-PCR) PMID:40429749
- rem2: (Hatching:Long-pec, RT-PCR) PMID:20729629; (Gastrula:Shield, RT-PCR) PMID:20729629; 4 more
- wu:fb58h05: (Adult, RT-PCR) PMID:16631158
- insl5a: (Segmentation:20-25 somites, RT-PCR) PMID:29319231; (Blastula:Oblong, RT-PCR) PMID:29319231; 33 more
- prpf6: (Larval:Day 5, RT-PCR) PMID:37263342
- gb:am422081: (Blastula:128-cell, RT-PCR) PMID:17490614; (Blastula:Sphere, RT-PCR) PMID:17490614
- ier2b: (Blastula:30%-epiboly, RNA in situ) PMID:23922899; (Blastula:Sphere, RNA in situ) PMID:23922899; 1 more
- tubg1: (Pharyngula:Prim-5, RNA in situ) PMID:18243062; (Blastula:Sphere, RT-PCR) PMID:30426927; 10 more
- ddx46: (Segmentation:5-9 somites, RNA in situ) PMID:22442707; (Larval:Protruding-mouth, northern) PMID:22442707; 1 more
- mrc1a: (Pharyngula:Prim-5, RT-PCR) PMID:41488008; (Pharyngula:Prim-5, RT-PCR) PMID:28098794; 2 more
- slc2a13b: (Larval:Protruding-mouth, RT-PCR) PMID:19458281
- slc16a2: (Larval:Day 4, RT-PCR) PMID:30448381; (Blastula:1k-cell, RT-PCR) PMID:21952246; 20 more
- mosmoa (modulator of smoothened a): (Gastrula:Shield, RNA in situ) PMID:34746155; (Gastrula:Bud, RNA in situ) PMID:34746155
- allc: (Gastrula:Bud, RNA in situ); (Blastula:1k-cell, RNA in situ); 32 more
- septin7a (septin 7a): (Larval:Day 4, RNA-seq) PMID:35460543; (Larval:Protruding-mouth, RT-PCR) PMID:36855298
- pparda: (Segmentation:26+ somites, RNA in situ); (Segmentation:20-25 somites, RNA in situ); 1 more
- si:dkey-8o15.3: (Cleavage:2-cell, RT-PCR) PMID:30011017
- abcb10: (Pharyngula:Prim-5, RT-PCR) PMID:31539803
- cacnb2b: (Cleavage:32-cell, RT-PCR) PMID:18419826; (Blastula:512-cell, RT-PCR) PMID:18419826; 32 more
- relt: (Segmentation:14-19 somites, RNA in situ)
- slbp: (Cleavage:64-cell, RT-PCR) PMID:30695021; (Segmentation:20-25 somites, RT-PCR) PMID:30695021; 23 more
- fgg: (Segmentation:10-13 somites, RT-PCR) PMID:22116349; (Segmentation:20-25 somites, RT-PCR) PMID:22116349; 13 more
- atpaf1: (Gastrula:Shield, RNA in situ); (Hatching:Long-pec, RNA in situ); 32 more
- agbl2: (Gastrula:90%-epiboly, RT-PCR) PMID:24022483; (Blastula:Dome, RT-PCR) PMID:24022483; 31 more
- rad51 (RAD51 recombinase): (Pharyngula:Prim-5, RT-PCR) PMID:31662245; (Segmentation:26+ somites, RNA in situ); 37 more
- npm2a: (Zygote:1-cell, RT-PCR) PMID:30419815; (Gastrula:Shield, RT-PCR) PMID:30419815; 2 more
- larp6b: (Blastula:128-cell, RNA in situ) PMID:32054660; (Gastrula:50%-epiboly, RNA in situ) PMID:32054660; 2 more
- spon1a: (Pharyngula:Prim-5, northern) PMID:9441663; (Hatching:Pec-fin, RT-PCR) PMID:22768035; 2 more
- ftr81: (Zygote:1-cell, RNA in situ); (Blastula:256-cell, RNA in situ); 32 more
- ism2b: (Pharyngula:Prim-5, RT-PCR) PMID:33367974
- sox4b: (Pharyngula:Prim-15, RT-PCR) PMID:21750032; (Blastula:30%-epiboly, RNA in situ) PMID:21756893; 1 more
- copa: (Blastula:128-cell, RNA in situ); (Blastula:256-cell, RNA in situ); 36 more
- scamp5a (secretory carrier membrane protein 5a): (Segmentation:14-19 somites, RNA in situ)
- pgam5: (Hatching:Long-pec, RNA in situ); (Gastrula:Bud, RNA in situ); 32 more
- c2cd4a: (Larval:Protruding-mouth, RT-PCR) PMID:26963759; (Larval:Day 5, RT-PCR) PMID:26963759; 2 more
- strap: (Juvenile:Days 30-44, RT-PCR) PMID:32218991; (Larval:Protruding-mouth, RT-PCR) PMID:32218991; 3 more
- phf23b: (Pharyngula:Prim-15, RNA in situ); (Cleavage:16-cell, RNA in situ); 32 more
- pax9: (Blastula:128-cell, RNA in situ) PMID:33256983; (Pharyngula:Prim-5, western) PMID:8900176; 4 more
- tmem43: (Blastula:High, RNA in situ); (Gastrula:90%-epiboly, RNA in situ); 35 more
- gnb1a: (Segmentation:20-25 somites, RNA in situ); (Cleavage:8-cell, RNA in situ) PMID:22096073; 11 more
- rnf34a: (Cleavage:4-cell, RNA in situ); (Blastula:256-cell, RNA in situ); 32 more
- cct7: (Blastula:1k-cell, RNA in situ); (Gastrula:Bud, RNA in situ); 33 more
- bod1: (Gastrula:90%-epiboly, RNA in situ); (Hatching:Pec-fin, RNA in situ); 32 more
- mvda: (Cleavage:32-cell, RNA in situ); (Cleavage:4-cell, RNA in situ); 44 more
- ppp1r3c2b: (Blastula:256-cell, RNA in situ); (Segmentation:1-4 somites, RNA in situ); 32 more
- ly6m5: (Segmentation:26+ somites, RT-PCR) PMID:26113395; (Larval:Day 4, RT-PCR) PMID:26113395; 63 more
- prf1.5: (Cleavage:2-cell, RT-PCR) PMID:26087843; (Larval:Day 6, RT-PCR) PMID:26087843; 39 more
- pank1b: (Larval:Day 5, RT-PCR) PMID:36361705
- ccne2: (Pharyngula:Prim-5, RT-PCR) PMID:20573960; (Gastrula:Shield, RNA in situ); 9 more
- nkx6-1: (Segmentation:20-25 somites, RT-PCR) PMID:28894416; (Hatching:Long-pec, RT-PCR) PMID:28894416; 4 more
- vrk1: (Larval:Days 14-20, RT-PCR) PMID:37429068; (Juvenile:Days 45-89, RT-PCR) PMID:35094457
- rab10: (Hatching:Pec-fin, RNA in situ); (Segmentation:1-4 somites, RNA in situ); 32 more
- nol8: (Gastrula:Shield, RNA in situ); (Pharyngula:Prim-25, RNA in situ); 32 more
- foxp1a: (Hatching:Long-pec, RT-PCR) PMID:24165894; (Larval:Day 4, RT-PCR) PMID:24165894; 1 more
- pck2: (Larval:Day 6, RT-PCR) PMID:26903647; (Larval:Protruding-mouth, RT-PCR) PMID:25999794; 6 more
- lgals3a: (Larval:Day 5, RT-PCR) PMID:33986646
- tbce: (Cleavage:2-cell, RNA in situ); (Cleavage:4-cell, RNA in situ); 32 more
- exoc4: (Pharyngula:Prim-5, RNA in situ); (Gastrula:75%-epiboly, RNA in situ); 33 more
- ctnna2: (Gastrula:Bud, RNA in situ); (Segmentation:26+ somites, RNA in situ); 32 more
- hebp2: (Segmentation:10-13 somites, RT-PCR) PMID:21440679; (Cleavage:8-cell, RNA in situ) PMID:21440679; 31 more
- ipo8: (Cleavage:64-cell, RT-PCR) PMID:38052102
- ankrd46b: (Blastula:Oblong, RNA in situ); (Segmentation:1-4 somites, RNA in situ); 32 more
- ift172: (Zygote:1-cell, RT-PCR) PMID:34502236
- hsd17b3: (Hatching:Long-pec, RT-PCR) PMID:16216911; (Segmentation:20-25 somites, RT-PCR) PMID:16216911; 20 more
- unc119b: (Segmentation:10-13 somites, northern) PMID:15593328; (Gastrula:75%-epiboly, RNA in situ); 64 more
- clpp: (Blastula:Dome, RNA in situ); (Segmentation:26+ somites, RNA in situ); 34 more
- znf384a: (Zygote:1-cell, RNA in situ); (Gastrula:Shield, RNA in situ); 32 more
- nobox: (Larval:Days 21-29, RT-PCR) PMID:35157068; (Larval:Days 14-20, RT-PCR) PMID:35157068
- synm: (Larval:Day 5, western) PMID:33019757
- st8sia1: (Segmentation:10-13 somites, RT-PCR) PMID:18704683; (Pharyngula:Prim-5, RT-PCR) PMID:18704683; 3 more
- eif3ea: (Cleavage:16-cell, RNA in situ); (Cleavage:2-cell, RNA in situ); 32 more
- tubb4ba: (Blastula:Dome, RT-PCR) PMID:17703193; (Blastula:512-cell, RT-PCR) PMID:17703193
- cbx7b: (Larval:Protruding-mouth, RT-PCR) PMID:32230868; (Blastula:1k-cell, RT-PCR) PMID:32230868; 9 more
- esf1: (Pharyngula:Prim-25, RT-PCR) PMID:30073783; (Gastrula:90%-epiboly, RT-PCR) PMID:30073783; 16 more
- dclre1a: (Gastrula:Shield, RNA in situ); (Cleavage:4-cell, RNA in situ); 32 more
- ndufs6: (Gastrula:Germ-ring, RNA in situ); (Pharyngula:Prim-25, RNA in situ); 32 more
- rdh10a: (Pharyngula:Prim-15, RT-PCR) PMID:21555593
- tamalin: (Gastrula:75%-epiboly, RT-PCR) PMID:21360790; (Segmentation:5-9 somites, RT-PCR) PMID:21360790; 1 more
- msx1a (muscle segment homeobox 1a): (Hatching:Long-pec, RT-PCR) PMID:29178643; (Pharyngula:Prim-5, RT-PCR); 1 more
- snai2: (Segmentation:5-9 somites, RT-PCR) PMID:24380799; (Segmentation:5-9 somites, RT-PCR) PMID:24802872; 1 more
- dtna: (Segmentation:26+ somites, RT-PCR) PMID:18042440; (Larval:Day 5, RT-PCR) PMID:18042440; 11 more
- prkaa1: (Pharyngula:High-pec, RNA in situ); (Segmentation:14-19 somites, RNA in situ); 46 more
- myclb: (Gastrula:Germ-ring, RNA in situ) PMID:24643012; (Gastrula:50%-epiboly, RNA in situ) PMID:24643012; 2 more
- im:7156958: (Hatching:Long-pec, RNA in situ); (Gastrula:90%-epiboly, RNA in situ); 10 more
- slc25a20: (Larval:Days 14-20, RNA in situ) PMID:39650084
- f9bl: (Adult, RT-PCR) PMID:33974340; (Juvenile:Days 45-89, RT-PCR) PMID:33974340; 2 more
- katna1: (Pharyngula:Prim-15, RNA in situ); (Blastula:Dome, RNA in situ); 33 more
- tmem11: (Segmentation:14-19 somites, RNA in situ); (Cleavage:64-cell, RNA in situ); 36 more
- ap1s2: (Gastrula:Bud, RNA in situ); (Blastula:512-cell, RNA in situ); 32 more
- itga7 (integrin subunit alpha 7): (Blastula:1k-cell, RT-PCR) PMID:18436206; (Cleavage:32-cell, RT-PCR) PMID:18436206; 42 more
- foxq1a: (Hatching:Long-pec, RT-PCR) PMID:29534099; (Juvenile:Days 30-44, RNA-seq) PMID:40649845; 1 more
- dnajb6b: (Hatching:Long-pec, RT-PCR) PMID:22366786; (Larval:Day 4, RT-PCR) PMID:27642634; 1 more
- klf1: (Pharyngula:Prim-5, RT-PCR) PMID:31366618; (Segmentation:5-9 somites, RT-PCR) PMID:15890331; 11 more
- bhik (bhikhari): (Hatching:Long-pec, RNA in situ); (Pharyngula:High-pec, RNA in situ)
- fhdc1: (Adult, RNA in situ) PMID:34943942
- s100w: (Hatching:Long-pec, RT-PCR) PMID:31546038; (Pharyngula:Prim-5, RT-PCR) PMID:31546038; 2 more
- ftr72 (finTRIM family, member 72): (Gastrula:Bud, RNA in situ); (Gastrula:90%-epiboly, RNA in situ); 32 more
- bbs4: (Blastula:128-cell, RNA in situ) PMID:16399798; (Gastrula:Bud, RNA in situ) PMID:16399798; 28 more
- pax3b: (Larval:Protruding-mouth, RT-PCR) PMID:34214631; (Hatching:Long-pec, RT-PCR) PMID:34435397
- ebi3: (Larval:Protruding-mouth, RT-PCR) PMID:17640376; (Pharyngula:Prim-5, RT-PCR) PMID:17640376
- arf2a (ARF GTPase 2a): (Hatching:Long-pec, RNA in situ); (Segmentation:26+ somites, RNA in situ); 32 more
- qdpra: (Hatching:Long-pec, RT-PCR) PMID:30995231; (Segmentation:20-25 somites, RT-PCR) PMID:30995231; 7 more
- msi2b (musashi RNA-binding protein 2b): (Segmentation:1-4 somites, RNA in situ) PMID:24420905
- vhl: (Gastrula:Shield, western) PMID:19304954; (Pharyngula:Prim-5, RT-PCR) PMID:25347788; 37 more
